Organism: Homo sapiens
Source: Harmonizome dataset CTD Gene-Chemical Interactions
Set type: chemical
Association: gene-chemical associations by manual literature curation
Measurement: association by literature curation

Genes (19):
CASP3, CASP7, CYCS, CYP1A2, CYP2C8, CYP2D6, CYP3A4, CYP3A5, GNB3, HTR2C, IL1A, IL6, KCNH2, PF4, PPBP, SLC22A2, SLC6A2, SLC6A4, TNF

Gene list: Nortriptyline
An organic tricyclic compound that is 10,11-dihydro-5H-dibenzo[a,d][7]annulene substituted by a 3-(methylamino)propylidene group at position 5. It is an active metabolite of amitriptyline. (Chemical Entities of Biological Interest Ontology, CHEBI_7640)
Link: http://ctdbase.org/detail.go?type=chem&acc=D009661
